Dorsal peduncular area, layer 6a
Mus musculus, Enrichr library Allen Brain Atlas

Set type: genes expressed above or below the brain average in a brain structure
Resource: http://www.brain-map.org/

Up-regulated or higher (301):
Morc4, Mmp16, Pik3cb, Phka1, Sgtb, Slc15a4, Thbs4, Wipi2, Rrm1, Mmp7, C19ORF68, Cyfip2, St3gal1, C2ORF44, Plekha2, Letm2, Rasal1, Dcun1d5, KIAA1217, Tsn, Tmem11, Cdk4, Ckap2, C11ORF91, Flna,
Cemip2, Mb, Sp8, Frmpd4, Grm3, TAS2R10, Nalf1, Cntn1, Ephb6, Stc2, Cxcr4, Dact1, Tbc1d8, Psmd8, Usp37, Fcgr2b, Nedd9, Phf2, Ndufc2, Cdh2, Lactb, Ocel1, H2ac25, Ccn2, C17ORF58,
Stmn1, Cdca2, S1pr3, Stk11, Alg10, LOC646862, Prom1, Tulp3, Gtf3c1, Rttn, Aqp8, Ppid, Stxbp2, Cenpe, Pex26, Dock6, Wnt16, Ccl5, Clvs1, Rrm2, Cxadr, Arhgdia, Mfsd1, Morn1, Pnrc1,
Csnk2a1, Top2a, Phf3, Rai14, Dedd, Psip1, Lsp1, S1pr1, Cxcl12, Gpr65, Kpna2, Ccn3, Rack1, Cdk18, Pemt, Ager, Zdhhc9, Dicer1, Kctd20, Tet2, Cntrob, Sall1, Bub1b, Pde1a, Tmtc2,
Rpl7l1, Rbpjl, Calhm4, Glra2, Igsf21, Trak2, Mbip, Phf13, Piwil2, Nab1, Aldh1b1, Mecp2, Adnp, Tada3, Syt7, Ncapg2, Ankrd45, Prickle1, Slc30a5, Hip1r, Mefv, Tbr1, Med11, Pamr1, Midn,
Tmem63c, Sft2d1, Ets2, Ctdsp1, Jup, B3galt2, Ube2c, Bend5, Bmp3, Ptpn21, SLCO1A2, Sephs1, Nfe2l3, Fxyd5, Sgms1, Pcdha12, Copz1, Wipf2, Ssbp3, Tmem175, Nlrp3, Atp6ap2, Hnrnpab, Wasf3, Pcna,
Msl3, Ptp4a1, Mbd5, Xpc, Wdr12, Nasp, Stc1, Spata13, Mtmr6, Chrna2, Pcsk5, Nipal3, Grk3, Cnrip1, Tmem64, Brd1, Ntaq1, Taf15, Tspan14, Tbc1d24, Mcph1, Tacc3, Cdh13, C8ORF58, Thsd7b,
Cdipt, Kcnip3, Htatip2, St6gal2, Sec24d, Nt5dc1, Ldhc, Rplp0, Drd1, Dlx2, Wnt10a, Slc49a4, Tmem201, Grik3, Dcx, Cdk5rap1, Adam10, Slc1a2, Foxm1, Sla, Stx11, Tnip3, Col5a1, Ddr1, ZNF726,
Hspa4, Ccnd2, Rnasel, Tsga10, Cic, Gan, Epn2, Arhgap25, Rab22a, Rarb, Nudt16, Hrh1, Gng12, Tle4, Cbx5, Reg4, Sox11, Slc26a3, Ndst3, Dnmt1, Prss35, Naaa, S100a6, Dip2b, Crkl,
ZNF839, Mtmr3, Rbm34, Tnfrsf19, Imp4, Khdrbs3, Armc8, Zbtb7b, Camk1, Gpbp1l1, Pfdn4, C14ORF80, Arid3b, Nags, Wwox, Pmpca, Tmod1, Cd226, Tcf3, Hs3st2, Hivep1, Zkscan1, Nfatc1, Bmp2, Or8i2,
Dkk4, Cyp7a1, Fzd6, Pxk, Rab26, Tmem131l, Six5, Satb2, Golm2, Entpd8, Zfr, Gfra2, Acbd4, Pik3ip1, Ptgs1, Rbm17, Aacs, Rxrg, Hmgxb3, Ssh1, Afg2a, Styxl2, Gucy2d, Ppp2r1a, Morn4,
Grn, Slc2a4, Slc3a2, Sdk2, Trmt61a, Nhp2, Gprc5a, Ube2k, Sulf2, C20ORF194, Ydjc, Svop, Tnnc1, Ern1, Col12a1, Usf2, Tmed1, Septin9, Sox4, Ezh2, Col23a1, Il11ra1, Itpk1, Numbl, Fis1,
Col6a1

Down-regulated or lower (300):
Adam11, Adm, Afp, Agmat, AIM1, Ampd2, Ankrd29, Ap1s2, Apeh, Arap1, Arhgap24, Arhgap30, Arrdc2, As3mt, Asgr1, Atp13a4, Birc7, Bmp5, Btbd2, Btd, C12ORF65, C12ORF71, C1ql2, C2ORF68, C4ORF50,
C6ORF211, C8ORF4, Cables1, Card9, Cbr1, Ccdc137, Ccdc68, Cckar, Ccl19, Ccno, Ccr8, CCT8L2, Cd83, Cdkn2d, Cep350, Cfap251, Chrm5, Ciao3, Cited1, Cldn17, Cldn22, Cln3, Col22a1, Crygn, Crygs,
Csad, Csnk1g3, Csrp3, Cubn, DAZ2, Dbx1, Dcun1d1, Ddx3y, Ddx60, Dennd1b, Deptor, Dnaaf19, Dnm2, Dram1, Dus4l, Ears2, Efcab9, Efemp2, Ehd2, Emb, Epgn, Epha1, Ephb4, Ephx1, Ephx3,
Epo, Eras, Erbb2, Ercc6l, Evpl, Fbn1, Fbn2, Fbxl21, Fgl2, Fmn1, Foxb1, Fshb, Fzd9, G6pc1, G6pc2, Gbp7, Gcnt3, Gfra4, Gnat3, Gpatch2, Gphn, Gpld1, Gpr171, Grin2d, Gsta3,
Gtf2a1l, Ppox, Hdac10, Hgsnat, Hlx, Hps6, Hscb, Htra2, Ido1, Ifng, Igfals, Il12rb2, Il6st, Ints9, Irag1, Irak3, Irx4, Izumo3, Jam2, Katna1, Kcne2, KIAA1522, Klhdc8b, Klhl1, Krt16,
Krt34, Lax1, Lctl, Lias, Lim2, Limk1, LOC100129924, Lpar5, Lum, Ly6g5b, Lyrm1, Macrod1, Gck, Map7d3, Mblac2, Meox1, Mepe, Mid1ip1, Mlxipl, Mob3a, Mos, Morn2, Mpl, Mpp4, Myl9,
Ncaph, Ncr1, Nek3, Nemp1, Nfkbib, Nfkbie, Nid2, Nlrp5, Nuak2, Nudt5, Nup43, Nxn, Nxt2, Oplah, Or13d1, Or2b11, Or4m1, Or51a7, Or52j3, Orc3, Otog, Pals1, Panx3, Pappa2, Parp16,
Pcdha2, Ggt1, Phospho2, Pi15, Pi4k2b, Pigt, Pklr, Pla2g10, Plac1, Plekha8, Plg, Plin1, Plpp2, Plscr3, Pnpla3, Pnpla7, Pole3, Pparg, Ppat, Ppcs, Ppp1r3a, Prelp, Prkd1, Prlr, Prmt7,
Prss36, Ptprcap, Pycr3, Rab27a, Rab4b, Rcan3, Recql4, Rfesd, Rhbdf2, Rhbg, Rhcg, Rhod, Riok1, Ripply2, Rnase13, Rnf115, Rtp4, S100a3, Samd4, Sash1, Scel, Sdr42e1, Sdr9c7, Sdsl, Septin6,
Sgcg, Sh3bgrl2, Shmt2, Sigmar1, Slamf9, Slc16a6, Slc22a5, Slc27a2, Slc29a1, Slc2a2, Slc34a2, Slc35f4, Nat2, Slc39a8, Slc3a1, Slc41a2, Slc41a3, Slc4a2, Slc6a9, Slco4a1, Smc1b, Smpdl3b, Snrnp25, Sntb1, Sox21,
Spef2, Spg7, Srsf11, Sstr5, Stard9, Stat1, Stbd1, Stoml3, Svopl, Syt8, Taf4b, Tarm1, Tas1r1, TAS2R60, Tekt5, Tgm6, Timm17b, Tlr3, Tlr6, Tmem167, Tmem184c, Tmem207, Tmem229a, Tmprss11d, Tnfsf18,
Tns2, Tram1l1, Trappc3, Trim28, Tsc22d4, Tstd1, Ttc34, Ubac1, Ube2f, Ubl4b, Ugt2a2, Wnt1, Xk, Yars1, Zbtb7c, Zdhhc20, Zfp37, Zfp512, Zfp518a, Zfp551, Zkscan2, ZNF175, ZNF566, ZNF665, Znhit6
